# bronchial disease

Organism: Homo sapiens
Source: Rat Genome Database disease ontology annotations
Further genes annotated only to more specific terms: 2899
Evidence codes: EXP inferred from experiment; ISO sequence orthology

A lower respiratory tract disease that affects the airways leading into the lungs, which is caused due to inflammation of the bronchi and bronchioles, infection, or blockage.

Genes annotated directly (12):
- GPX1 (glutathione peroxidase 1): treatment, ISO PMID:36152413
- PTGS2 (prostaglandin-endoperoxide synthase 2): treatment, ISO PMID:36152413
- CCL28 (C-C motif chemokine ligand 28): ISO PMID:15681819
- TNF (tumor necrosis factor): treatment, ISO PMID:36152413
- MUC5AC (mucin 5AC, oligomeric mucus/gel-forming): treatment, ISO PMID:36152413
- CHUK (component of inhibitor of nuclear factor kappa B kinase complex): treatment, ISO PMID:36152413
- NOS2 (nitric oxide synthase 2): EXP from CTD PMID:15774269 | treatment, ISO PMID:36152413
- COL1A1 (collagen type I alpha 1 chain): treatment, ISO PMID:36152413
- IL13 (interleukin 13): treatment, ISO PMID:36152413
- TACR1 (tachykinin receptor 1): EXP from CTD PMID:15774269
- TACR2 (tachykinin receptor 2): EXP from CTD PMID:15774269
- SOD1 (superoxide dismutase 1): treatment, ISO PMID:36152413

Identifier: DOID:1176
Synonyms: bronchial diseases
Parent terms: is a lower respiratory tract disease
Child terms with annotated genes: bronchopneumonia (3); asthma (690); bronchitis (110); Bronchial Hyperreactivity (49); Bronchial Neoplasms (2348); Tracheobronchomalacia (25); Bronchial Fistula (1); Bronchogenic Cyst (1); Bronchial Spasm (1); bronchiectasis (60)
